Organism: Homo sapiens
Source: MSigDB 2026.2.Hs, GO biological process

Members (9):
- AKAP9 (A-kinase anchoring protein 9)
- ARHGAP21 (Rho GTPase activating protein 21)
- ATP2A1 (ATPase sarcoplasmic/endoplasmic reticulum Ca2+ transporting 1)
- GPSM2 (G protein signaling modulator 2)
- POLR2M (RNA polymerase II subunit M)
- SIRT1 (sirtuin 1)
- SPOUT1 (SPOUT domain containing methyltransferase 1)
- TBCCD1 (TBCC domain containing 1)
- UVRAG (UV radiation resistance associated)

Gene list: GOBP_MAINTENANCE_OF_ORGANELLE_LOCATION
maintenance of organelle location
Exact source: GO:0051657
